Transcription factor: FOXF2 (forkhead box F2)
Species: Homo sapiens
Database: TransmiR v3, literature

Repressed microRNAs (3):
- hsa-mir-200a: PMID 25798833
- hsa-mir-200b: PMID 25798833
- hsa-mir-429: PMID 25798833
